Organism: Sus scrofa
Source: Gene Ontology annotations
Aspect: biological process
Evidence codes: IBA biological aspect of ancestor; IEA electronic annotation; ISS sequence or structural similarity

Genes annotated directly (2):
- RAB11A (RAB11A, member RAS oncogene family): involved in, ISS; IEA
- INPP5F (inositol polyphosphate-5-phosphatase F): involved in, IBA; IEA

Genes annotated directly: involved in, IEA (6):
- PLA2G3 (phospholipase A2 group III)
- ATP9A (ATPase phospholipid transporting 9A)
- RAB11FIP3 (RAB11 family interacting protein 3)
- SH3TC2 (SH3 domain and tetratricopeptide repeats 2)
- POPDC1 (popeye domain cAMP effector 1)
- DNAJC13 (DnaJ heat shock protein family (Hsp40) member C13)

Further genes annotated to more specific terms (8):
GRIPAP1, AKAP5, ARHGAP8, ARHGAP44, ARHGAP1, EIPR1, PLA2G4E, EHD2

GO term: regulation of endocytic recycling
Any process that modulates the frequency, rate or extent of endocytic recycling.
Identifier: GO:2001135
Parent terms: is a regulation of intracellular transport; is a regulation of vesicle-mediated transport
Regulates: regulates endocytic recycling
Child terms with annotated genes: regulation of endosome to plasma membrane protein transport (3); negative regulation of endocytic recycling (2); positive regulation of endocytic recycling (4)
